# central nervous system cancer

Organism: Saccharomyces cerevisiae S288C
Source: Alliance of Genome Resources disease annotations
Evidence codes: IEA electronic annotation

A nervous system cancer that is located in the central nervous system.

Associated genes (1):
- RAD57 (putative DNA-dependent ATPase RAD57): implicated via orthology, IEA based on XRCC3 (Hsa)

Further genes annotated to more specific terms (93):
ABF2, ARP3, ATG7, ATG8, CAC2, CAK1, CTS2, DED1, DNL4, DUN1, EFT1, EFT2, EST2, FKH1, FMS1, FUS3, GIS1, GTT2, HEM3, HHT1, HHT2, HNT2, HOS2, HSL7, HST2,
IDP1, IDP2, IDP3, IKI3, IPL1, IRA1, IRA2, IRC5, JHD2, KAR2, KSS1, LCB4, LCB5, MGT1, MHT1, MRE11, MUP1, MUP3, NPP1, NPP2, PBS2, PEP8, PHO8, PHO85, PKC1,
PNS1, POL2, POL30, QNS1, RAD10, RAD2, RAD3, RAS1, RAS2, RCK2, RPH1, RPL33A, RPL33B, RPL5, RUB1, SBA1, SCH9, SDH1, SFH1, SME1, SNF5, SRO7, SRO77, STE6, STE7,
TDH1, TDH2, TDH3, TEP1, TOP2, TOR1, TOR2, TOS3, TUB2, UBP5, UBP8, UTP10, VPS30, VPS35, VPS75, YAF9, YFH1, YNK1

Identifier: DOID:3620
Synonyms: CNS neoplasm; malignant neoplasm of central nervous system; malignant tumor of CNS
Parent terms: is a nervous system cancer; is a Central Nervous System Neoplasms
Child terms with annotated genes: brain cancer (94); cranial nerve malignant neoplasm (2); meningioma (5)
